Gene list: Doxycycline
Species: Homo sapiens
Database: Harmonizome dataset CTD Gene-Chemical Interactions
Description: Tetracycline in which the 5beta-hydrogen is replaced by a hydroxy group, while the 6alpha-hydroxy group is replaced by hydrogen. A semi-synthetic tetracycline antibiotic, it is used to inhibit bacterial protein synthesis and treat non-gonococcal urethritis and cervicitis, exacerbations of bronchitis in patients with chronic obstructive pulmonary disease (COPD), and adult periodontitis. (Chemical Entities of Biological Interest Ontology, CHEBI_50845)
Link: http://ctdbase.org/detail.go?type=chem&acc=D004318
Set type: chemical
Association: gene-chemical associations by manual literature curation
Measurement: association by literature curation

Genes (24):
- ABCB1 (ATP binding cassette subfamily B member 1)
- AGT (angiotensinogen)
- AHR (aryl hydrocarbon receptor)
- ATF2 (activating transcription factor 2)
- BAD (BCL2 associated agonist of cell death)
- BAX (BCL2 associated X, apoptosis regulator)
- BCL2 (BCL2 apoptosis regulator)
- BCL2L1 (BCL2 like 1)
- CASP3 (caspase 3)
- CXCL8 (C-X-C motif chemokine ligand 8)
- GSTP1 (glutathione S-transferase pi 1)
- IL1B (interleukin 1 beta)
- MAPK14 (mitogen-activated protein kinase 14)
- MMP13 (matrix metallopeptidase 13)
- MMP2 (matrix metallopeptidase 2)
- MMP3 (matrix metallopeptidase 3)
- MMP8 (matrix metallopeptidase 8)
- MMP9 (matrix metallopeptidase 9)
- NOS2 (nitric oxide synthase 2)
- S1PR1 (sphingosine-1-phosphate receptor 1)
- SLC22A6 (solute carrier family 22 member 6)
- SOD1 (superoxide dismutase 1)
- TARDBP (TAR DNA binding protein)
- TNF (tumor necrosis factor)
